Cell type: Tuft-like medullary thymic epithelial cell, Epithelium
Species: Homo sapiens
Database: CellMarker 2.0
Papers: Biologically indeterminate yet ordered promiscuous gene expression in single medullary thymic epithelial cells. The EMBO journal 2019 (PMID 31657037)
Tissue: Epithelium
Condition: normal

Marker genes (1):
- POU2F3 (POU class 2 homeobox 3): experiment (PMID 31657037)
